Organism: Homo sapiens
Source: ChEA3 tissue library, hematopoietic
Content: genes co-expressed with the factor in samples of this tissue

Co-expressed genes (300):
SLC24A2, RGS9, CTB-147N14.7, RP11-153F5.2, RP5-1193P9.2, AC063956.1, AC063956.2, RP11-529J17.5, FXYD6P3, IGHVII-62-1, RP11-17E15.1, RP11-627K11.5, AC009947.2, AC006335.10, AC087651.1, AC005042.1, AC006499.9, AC007322.5, AC008622.1, AC008641.1, AC011380.1, AC012363.1, AC016734.1, AC018902.1, AC022210.1,
AC026449.1, AC055866.1, AC069499.1, AC073130.2, AC091304.1, AC098784.1, AC104581.1, AC105009.1, AC126407.1, AL049872.1, AL138751.1, AL158839.1, AL356135.1, AP001888.1, CR759815.1, CR847794.1, CT476828.15, CT476828.7, CT476828.8, CTD-2031P19.4, GU182354.5, GU182358.3, HCG19P, IGHD1-1, IGHD1-14,
IGHD1-20, IGHD1-26, IGHD1-7, IGHD1OR15-1A, IGHD1OR15-1B, IGHD2-21, IGHD4-11, IGHD4-17, IGHD4-23, IGHD4-4, IGHD4OR15-4A, IGHD4OR15-4B, IGHD5-12, IGHD5-18, IGHD5-24, IGHD5-5, IGHD5OR15-5A, IGHD5OR15-5B, IGHD6-13, IGHD6-19, IGHD6-25, IGHD6-6, IGHD7-27, IGHV1OR16-2, IGHVIII-22-2,
KRT18P53, NMTRS-TGA3-1, RP1-66C13.2, RP11-145M9.2, RP11-157B13.10, RP11-23E10.5, RP11-324E6.8, RP11-395E19.5, RP11-432M8.4, RP11-435I10.6, RP11-467N20.8, RP11-552E4.4, RP6-166C19.17, RP6-166C19.18, RP6-166C19.20, RP6-166C19.23, RPL41P5, TRBD1, TRDD1, TRDD2, TRDD3, TSPY16P, USP9YP22, USP9YP24, WI2-1043J20.1,
GS1-388B5.8, TSPY21P, AC087499.8, RP11-483E23.12, RP11-536P16.11, CH17-184J24.5, RP11-507A3.1, CT47A6, CTD-2057D4.2, CH17-223I5.7, RP13-177J6.1, RP13-177J6.2, RP11-105L10.1, TRAPPC2P9, RP1-37N7.7, TSPY18P, TSPY19P, CYP3A137P, ELOCP13, CTD-2579N5.4, RP11-485B17.12, RP11-42I10.3, SLC25A1P2, GU182354.3, AC137527.2,
KRTAP9-11P, AC010154.2, DUX4L12, AP000351.4, RP1-202I21.3, RP11-564H18.1, RP11-790L1.3, RP4-608O15.3, KRTAP5-14P, RP11-1236K1.11, RP11-492L8.1, AL135842.1, ELOCP4, PRAMEF28P, RP6-166C19.12, RP6-166C19.13, RP6-166C19.15, RP6-166C19.16, RP6-166C19.19, RP6-166C19.21, KSR1P1, RPS27AP14, RP11-568A7.1, AGPAT5P1, REXO1L4P,
CAMK2B, RP11-932O9.3, RP11-160K17.1, RP1-232L24.5, RP5-1014O16.9, RP11-373F14.2, AC007557.5, RP11-726G23.8, RP1-138A5.2, RP11-700E23.3, GU182353.5, RP11-167H9.1, RP11-1437A8.7, RP11-23E10.7, ELOCP5, RP11-75A5.1, PLA2G12AP2, RP11-657G5.2, OR9G2P, CTD-2194M22.1, GU182355.5, RP1-107N3.2, RP11-144A16.4, RP1-209B9.2, RP5-901A4.5,
USP9YP8, RP11-475F14.1, AC004386.3, RP11-521D12.4, CHST5, RP11-450H5.4, GU182352.6, ELOCP17, MTND5P22, RP13-359K18.1, RP11-468N14.8, ELOCP10, ELOCP34, RP11-468N14.7, RP3-393B19.1, RP11-148O7.2, RP11-380I20.2, RP11-14J16.1, CTC-457E21.7, AC007274.5, AC009518.3, TAAR7P, MTCO3P46, RP11-121C1.1, RP4-667H12.4,
RBM22P7, RP13-34L8.8, TRIM60P10Y, WBP1LP5, AL133475.1, AC006445.1, RCC2P2, RP11-37O16.8, IGHVIII-25-1, ELOCP11, ELOCP16, HMGN1P34, MRPS17P3, CRPP1, DEFB117, AC009121.1, MTND1P1, RP11-484M3.5, HLA-DQB3, CTD-2331H12.9, RP11-510N19.3, RP5-1021I20.7, AC007274.2, CH17-184J24.3, CH17-184J24.4,
CH17-220P3.1, CH17-220P3.2, CH17-220P3.3, RP11-366N18.2, IGHD2OR15-2A, IGHD2OR15-2B, IGKV3-34, GS1-388B5.6, RP11-295P22.3, HLA-N, TSPY24P, HSPE1P24, GAPDHP53, ARL5AP1, OR5AQ1P, MEF2AP1, RP11-80F22.16, RP11-575N15.1, MTND4LP3, REXO1L9P, RP11-1437A8.2, CTA-21C21.1, RP11-163O19.3, RP11-147B8.3, RP11-370P15.1,
AC073465.2, RP11-468N14.3, CYP2C59P, RP11-19N8.3, REXO1L5P, RP4-655L22.5, RP1-302D9.5, RP3-380C13.2, KRTAP20-1, RBMY2XP, RP4-562D20.2, FGFR3P1, RP11-598F17.2, RP11-80N2.2, IGHVIII-5-1, OR7A18P, LCE3B, RP11-1J4.1, RP5-1068H6.1, MRPS16P3, ZYXP1, RP11-232A1.2, RP1-300I2.3, TEX28P1, TEX28P2,
OR5G1P, AC053503.2, AC010655.1, NDUFA5P7, TSPY17P, RILPL1, RP11-317O24.3, AC007322.7, GS1-466O4.3, RP11-114H7.3, PHB1P14, LLNLF-136C3.1, RAB28P1, RP11-955H22.2, RP11-2G1.3, RP11-809F4.4, GU182339.6, RP11-320J16.1, RP11-432M8.10, RP11-27G13.5, RP11-466J24.1, RP11-111N20.4, RP11-278L15.4, RP11-758B24.1, AC103563.6

Transcription factor: KIN (Kin17 DNA and RNA binding protein)
